MP_INCREASED_HEART_LEFT_VENTRICLE_SIZE
Mus musculus, MSigDB 2026.2.Mm, Mammalian Phenotype Ontology

greater than average size of the left ventricle

Exact source: MP:0010579

Members (133):
Slc10a2, Trim63, Dnd1, Epo, Vdr, Rai2, Prdm15, Gngt2, Ecsit, Slc2a12, Rxfp3, Sos1, Nppa, Snrk, Dnah5, Fkbp1b, Trpm2, Lama4, Egfr, Ndst1, Pkd1, Vav3, Dnah11, Thbs4, Ncor1,
Synm, Hras, Eftud2, Map3k12, Lox, Terc, Ins2, Cyp2j5, Mapk7, Casp8, Dsc2, Smtn, Brat1, Gaa, Cav3, Col11a1, Erg, Myh6, Adam17, Mthfd2, Gcdh, Atp2a2, Itgb3, Atp1a1, Mylk3,
Mybpc3, Arb2a, Ctsl, Atad5, Mb, Pfkm, Gata5, Fzd8, Ier3, Oxa1l, Ergic3, Apol10b, Myl2, Ryr2, Zfp418, Fbn1, Ergic2, Scn2b, Fnip1, Ndufs6, Man1b1, Vav2, Ptpn11, Trappc10, Arhgap24,
Pnpla2, Mlip, Fitm1, Tonsl, Gpld1, Atp6ap2, Irx4, Nedd4l, Mus81, Hmga1, Hdac9, Lep, Rreb1, Plat, Mrgprd, Cav1, Pdlim5, Ckm, Lamp2, Ap2b1, Des, Ttn, Iqcb1, Alpk3, Nexn,
Cox7a1, Hey2, Slc8a1, Abca1, Chga, Ldb3, Timp4, Raf1, Baz1b, Robo1, Tal1, Lepr, Gla, Myh10, Cnot3, Nos1, Mir503hg, Skil, Tnnc1, Trex1, Ppp3r1, Klf15, Hspb8, Pla2g4a, Foxj1,
Ckmt2, Csrp3, Nos3, Casq2, Lrp2, Adamts6, Parp2, Platr4
